# idiopathic pulmonary fibrosis

Organism: Rattus norvegicus
Source: Rat Genome Database disease ontology annotations
Evidence codes: IMP mutant phenotype; ISO sequence orthology; ISS sequence or structural similarity

A pulmonary fibrosis that is characterized by scarring of the lung characterized by stiffness in the lungs and makes it difficult to breathe.

Genes annotated directly (75):
- Ackr1 (atypical chemokine receptor 1 (Duffy blood group)): ISO PMID:38937456
- Akt1 (AKT serine/threonine kinase 1): ISO PMID:31874165
- Apoa1 (apolipoprotein A1): ISO PMID:20463180
- Atp11a (ATPase phospholipid transporting 11A): ISO from CTD PMID:23583980
- Brd4 (bromodomain containing 4): ISO PMID:23759512
- Ccl12 (C-C motif chemokine ligand 12): ISO from CTD PMID:28434932
- Ccr3 (C-C motif chemokine receptor 3): severity, ISO PMID:34790776
- Cflar (CASP8 and FADD-like apoptosis regulator): ISO PMID:22582174
- Cftr (CF transmembrane conductance regulator): ISO from ClinVar PMID:10639207
- Chi3l1 (chitinase 3 like 1): treatment, ISO PMID:35222369
- Chia (chitinase, acidic): ISO PMID:35122869
- Chit1 (chitinase 1): ISO PMID:17631992; ISO PMID:22826322; ISO PMID:35122869; 1 more | treatment, ISO PMID:33078933; ISO PMID:35222369
- Crlf2 (cytokine receptor-like factor 2): ISO PMID:24081992
- Ctss (cathepsin S): disease progression, ISO PMID:27490795
- Cxcl14 (C-X-C motif chemokine ligand 14): severity, ISO PMID:34790776
- Cxcl6 (C-X-C motif chemokine ligand 6): ISO PMID:11751193; ISO PMID:20137269
- Ddr1 (discoidin domain receptor tyrosine kinase 1): ISO PMID:30119248 | treatment, IMP PMID:30119248
- Dpp9 (dipeptidyl peptidase 9): ISO from CTD PMID:23583980
- Dsp (desmoplakin): ISO from CTD PMID:23583980
- Ehmt2 (euchromatic histone lysine methyltransferase 2): ISO PMID:24652950
- Ep300 (EP300 lysine acetyltransferase): ISO PMID:30119248 | treatment, IMP PMID:30119248
- Esr1 (estrogen receptor 1): ISO from CTD PMID:30165855
- F3 (coagulation factor III, tissue factor): ISO PMID:10946084
- Fam13a (family with sequence similarity 13, member A): ISO from CTD PMID:23583980
- Fas (Fas cell surface death receptor): ISO PMID:15148335
- Faslg (Fas ligand): ISO PMID:15148335
- Fgfr2 (fibroblast growth factor receptor 2): ISO PMID:29722558
- Fosl2 (FOS like 2, AP-1 transcription factor subunit): ISS from MouseDO
- Gper1 (G protein-coupled estrogen receptor 1): ISO from CTD PMID:30165855
- Hba-a1 (hemoglobin alpha, adult chain 1): ISO PMID:20836851
- Hba-a2 (hemoglobin alpha, adult chain 2): ISO PMID:20836851
- Hbb-b1 (hemoglobin, beta adult major chain): ISO PMID:20836851
- Hif1a (hypoxia inducible factor 1 subunit alpha): ISO from CTD PMID:28434932
- Hspa1a (heat shock protein family A (Hsp70) member 1A): susceptibility, ISO PMID:26496868
- Hspa1b (heat shock protein family A (Hsp70) member 1B): susceptibility, ISO PMID:26496868
- Hspa1l (heat shock protein family A (Hsp70) member 1 like): susceptibility, ISO PMID:26496868
- Il1rl1 (interleukin 1 receptor-like 1): ISO PMID:14555548
- Il2ra (interleukin 2 receptor subunit alpha): ISO PMID:21309737
- Klrk1 (killer cell lectin like receptor K1): ISO PMID:19363685
- Mapt (microtubule-associated protein tau): susceptibility, ISO PMID:39425105
- Mill1 (MHC I like leukocyte 1): ISO PMID:19363685
- Mir184 (microRNA 184): ISO PMID:31874165
- Mir31 (microRNA 31): ISO PMID:31874165
- Mmp1 (matrix metallopeptidase 1): ISO PMID:18447576
- Mmp3 (matrix metallopeptidase 3): ISO PMID:21871427; ISO from CTD PMID:28434932
- Muc1 (mucin 1, cell surface associated): ISO PMID:22963039
- Muc5b (mucin 5B, oligomeric mucus/gel-forming): ISO from ClinVar PMID:21506741; ISO from CTD PMID:23583980
- Ntrk2 (neurotrophic receptor tyrosine kinase 2): ISO PMID:21330466
- Parn (poly(A)-specific ribonuclease): ISO from CTD PMID:25848748
- Parp1 (poly (ADP-ribose) polymerase 1): ISO PMID:23260200
- Plau (plasminogen activator, urokinase): ISO from CTD PMID:18491991
- Pot1 (protection of telomeres 1): ISS from MouseDO
- Ptgs2 (prostaglandin-endoperoxide synthase 2): ISO PMID:14511257; ISO PMID:20203246; ISO PMID:21319594
- Rnase3 (ribonuclease A family member 3): severity, ISO PMID:34790776
- Rora (RAR-related orphan receptor A): ameliorates, ISO PMID:34790776
- RT1-Db1 (RT1 class II, locus Db1): susceptibility, ISO PMID:21373184
- Rtel1 (regulator of telomere elongation helicase 1): ISO from CTD PMID:25848748
- Serpine2 (serpin family E member 2): ISO PMID:25199049
- Setd2 (SET domain containing 2, histone lysine methyltransferase): exacerbates, ISO PMID:33533494
- Sftpc (surfactant protein C): ISO from CTD; ISO from ClinVar PMID:14735158
- Slc40a1 (solute carrier family 40 member 1): severity, ISO PMID:34790776
- Smad2 (SMAD family member 2): ISO PMID:31874165
- Smad6 (SMAD family member 6): ISO PMID:31874165
- St14 (ST14 transmembrane serine protease matriptase): ISO from CTD PMID:26599507
- Stat3 (signal transducer and activator of transcription 3): ISO PMID:22684844; ISO from CTD PMID:30481203
- Stn1 (STN1 subunit of CST complex): ISO from CTD PMID:23583980
- Terc (telomerase RNA component): ISO from CTD PMID:17392301
- Tert (telomerase reverse transcriptase): ISO from ClinVar PMID:15814878; ISO from CTD PMID:17392301; ISO PMID:17392301
- Tfpi (tissue factor pathway inhibitor): severity, ISO PMID:10946084
- Thbd (thrombomodulin): severity, ISO PMID:20418386
- Tnf (tumor necrosis factor): ISO from CTD PMID:8473757; ISS from MouseDO
- Trpa1 (transient receptor potential cation channel, subfamily A, member 1): treatment, ISO PMID:38635081
- Tslp (thymic stromal lymphopoietin): ISO PMID:24081992
- Wnt5a (Wnt family member 5A): ISO from CTD PMID:28726637
- Ythdf1 (YTH N6-methyladenosine RNA binding protein F1): ISO from CTD PMID:37742376

Identifier: DOID:0050156
Synonyms: cryptogenic fibrosing alveolitis; familial idiopathic pulmonary fibrosis; fibrocystic pulmonary dysplasia; fibrocystic pulmonary dysplasias; Idiopathic Fibrosing Alveolitis, Chronic Form; idiopathic pulmonary fibroses
Parent terms: is a autosomal dominant disease; is a pulmonary fibrosis
